# piperazine

Organism: Homo sapiens
Source: DSigDB
Evidence: text mining of abstracts

Genes named with it (12):
- HTR4 (5-hydroxytryptamine receptor 4): PMID 20088516, 22689401, 23810425, 22919723, 21315282, 23830697
- CYP2C8 (cytochrome P450 family 2 subfamily C member 8): PMID 22372551, 22372551, 22896728, 22496396, 22496396, 22496396
- CASP8 (caspase 8): PMID 22909797, 22179765, 21093431, 21283566, 23708884, 21491996
- CYGB (cytoglobin): PMID 25090121, 21744514, 22783984, 24311535, 22896728
- ERBB2 (erb-b2 receptor tyrosine kinase 2): PMID 23516601, 22759791, 24583283, 24583283, 20213245, 20213245
- MMP9 (matrix metallopeptidase 9): PMID 22759791, 22759791, 24583283, 24583283, 20213245, 20213245
- CFB (complement factor B): PMID 24827914, 23466228, 24617831, 23437665, 24730662, 24782140
- FAAH (fatty acid amide hydrolase): PMID 21830831, 23218778, 24440478, 23425199, 20099888
- DDR2 (discoidin domain receptor tyrosine kinase 2): PMID 21921242, 21598199, 22919723, 21204634, 20833551, 20833551
- SLC52A2 (solute carrier family 52 member 2): PMID 22197139, 22342268, 20443629, 23200254, 24397558, 24755425
- CASP3 (caspase 3): PMID 22909797, 22179765, 21093431, 20662543, 23708884, 21491996
- DPP4 (dipeptidyl peptidase 4): PMID 21711053, 22850208, 22381752, 22381752, 23039850, 23581745
